# POZ domain binding

Organism: Gallus gallus
Source: Gene Ontology annotations
Aspect: molecular function
Evidence codes: IEA electronic annotation

Binding to a POZ (poxvirus and zinc finger) domain of a protein, a protein-protein interaction domain found in many transcription factors.

Genes annotated directly: enables, IEA (4):
ATXN1, ATXN1L, CUL3, ZBTB21

Identifier: GO:0031208
Synonyms: broad-complex, tramtrack, and bric-a-brac domain binding; BTB domain
Parent terms: is a protein domain specific binding
